# transcription initiation at RNA polymerase III promoter

Organism: Dictyostelium discoideum
Source: Gene Ontology annotations
Aspect: biological process
Evidence codes: IBA biological aspect of ancestor; IEA electronic annotation; ISS sequence or structural similarity

A transcription initiation process that takes place at a RNA polymerase III gene promoter. Transfer RNAs (tRNA) genes, as well as some other non-coding RNAs, are transcribed by RNA polymerase III.

Genes annotated directly (11):
- bdp1 (myb domain-containing protein): acts upstream of or within, ISS
- brf1 (TATA box-binding protein-associated factor, RNA polymerase III, subunit 2): acts upstream of or within, ISS
- DDB_G0279565 (hypothetical protein): involved in, IBA
- DDB_G0290591 (winged helix DNA-binding domain-containing protein): involved in, IEA; IBA
- gtf3c5 (transcription factor IIIC-epsilon subunit): involved in, IEA; IBA
- rpc25-1 (RNA polymerase III subunit): acts upstream of or within, ISS | involved in, IBA
- rpc25-2 (RNA polymerase III subunit): acts upstream of or within, ISS | involved in, IBA
- rpc34 (RNA polymerase III subunit): involved in, IEA
- rpc9 (RNA polymerase III subunit): acts upstream of or within, ISS | involved in, IEA; ISS; IBA
- tbpA (TATA-binding protein): acts upstream of or within, ISS
- TFIIIC3 (transcription factor IIIC-gamma subunit): involved in, IBA

Further genes annotated to more specific terms (2):
DDB_G0273679 DDB_G0273231

Identifier: GO:0006384
Synonyms: transcription initiation from Pol III promoter; transcription initiation from RNA polymerase III promoter
Parent terms: is a DNA-templated transcription initiation; part of transcription by RNA polymerase III
Child terms with annotated genes: RNA polymerase III preinitiation complex assembly (3)
